Organism: Homo sapiens
Source: Enrichr library Rummagene signatures
Set type: gene sets mined from supplementary tables of open-access papers
Resource: https://rummagene.com/

Labelled up (15):
ICAM1 LTF NOS2 GBP2 NUCB2 IDO1 WARS1 GBP3 PTX3 GBP1 GZMA PPA1 TGM2 SDS INHBA

Set: PMC8883952-proteomes-10-00007.nxml--Up In Controls And Immune Deviant Cows
Study: PMC8883952
